Disease: Charcot-Marie-Tooth disease axonal type 2Z
Species: Homo sapiens
Database: Rat Genome Database disease ontology annotations
Description: A Charcot-Marie-Tooth disease type 2 that has material basis in heterozygous mutation in the MORC2 gene on chromosome 22q12.
Identifier: DOID:0110181
Synonyms: Charcot-Marie-Tooth disease, axonal, autosomal dominant, type 2Z; CHARCOT-MARIE-TOOTH NEUROPATHY, TYPE 2Z; CMT2Z
Parent terms: is a Charcot-Marie-Tooth disease type 2; is a autosomal dominant disease
Evidence codes: IAGP association of genotype and phenotype; ISS sequence or structural similarity

Genes annotated directly (1):
- MORC2 (MORC family CW-type zinc finger 2): IAGP from ClinVar; IAGP from OMIM; IAGP from ClinVar PMID:16199547; 9 more
